# PARIETAL LOBE

Organism: Homo sapiens
Source: Enrichr library TISSUES Experimental 2025
Set type: genes or proteins expressed in a tissue or cell type
Resource: https://tissues.jensenlab.org/Search

Genes (2006):
A2M, AAK1, AARS1, ABAT, ABCA3, ABCF1, ABCF2, ABCF3, ABHD10, ABHD12, ABHD14A-ACY1, ABHD17A, ABHD2, ABHD6, ABHD8, ABI2, ACAP3, ACBD3, ACBD5, ACO2, ACOT13, ACTN4, ACTR10, ACTR3B, ADAM22,
ADAM23, ADAR, ADCY2, ADCYAP1R1, ADD1, ADD3, ADGRB1, ADGRL2, ADGRL3, ADH6, ADRB1, ADSS2, AFDN, AGAP3, AGAP4, AGBL5, AGFG1, AGO1, AGPAT1, AGTPBP1, AGXT, AHCYL1, AHNAK, AIDA, AIF1L,
AKAP11, AKAP6, AKR1B1, ALDH1B1, ALDH2, ALDH5A1, ALDOC, ALKBH6, AMER2, AMFR, AMIGO1, AMN1, AMOT, AMOTL2, ANAPC2, ANK2, ANK3, ANKH, ANKIB1, ANKRD13B, ANKRD17, ANKRD36, ANKRD36C, ANKRD39, ANKRD40,
ANKRD52, ANKS1B, ANP32B, ANTKMT, AP1G1, AP1M1, AP1S1, AP1S2, AP2A1, AP2A2, AP2M1, AP2S1, AP3B2, AP3M2, APBA1, APLP1, APMAP, APOD, APP, APPL1, AREL1, ARF3, ARF6, ARHGAP20, ARHGAP21,
ARHGAP23, ARHGAP44, ARHGAP5, ARHGDIA, ARHGEF11, ARHGEF3, ARIH2, ARL2BP, ARL6IP1, ARL6IP5, ARL8A, ARL8B, ARMC9, ARNT2, ARPC2, ARPP19, ARPP21, ARRB1, ARRB2, ARRDC3, ARRDC4, ARV1, ASH1L, ASIC1, ATAD1,
ATCAY, ATF4, ATF7IP, ATG101, ATG2B, ATG4B, ATN1, ATP1A2, ATP1A3, ATP1A4, ATP1B1, ATP1B3, ATP2A2, ATP2B3, ATP2C1, ATP5F1A, ATP5F1B, ATP5F1C, ATP5F1D, ATP5F1E, ATP5MC1, ATP5MC3, ATP5MJ, ATP5MK, ATP5PB,
ATP5PD, ATP5PF, ATP5PO, ATP6V0C, ATP6V0D1, ATP6V0E2, ATP6V1A, ATP6V1B2, ATP6V1C1, ATP6V1D, ATP6V1E1, ATP6V1F, ATP6V1G2, ATXN10, ATXN7L3, AXL, B2M, B3GALT2, B3GALT6, B3GNT6, B4GALNT1, B4GALNT2, B4GALT2, B4GALT6, B4GAT1,
BACE1, BAG4, BAIAP3, BASP1, BBOF1, BCKDHA, BCL6, BCL7B, BDP1, BEND6, BEX2, BEX3, BEX4, BGN, BICRAL, BLCAP, BMERB1, BMPR2, BMS1, BNIP3L, BPGM, BPHL, BPNT2, BPTF, BRAF,
BRD10, BRPF3, BRSK1, BRSK2, BSCL2, BTBD10, BTN3A3, C1QB, C1QC, CA2, CACNA1E, CACNB1, CACNB3, CACNB4, CACNG7, CADM2, CADM3, CALB2, CALM1, CALM2, CALM3, CAMK1, CAMK1G, CAMK2A, CAMK2G,
CAMK2N1, CAMK2N2, CAMKK1, CAMSAP3, CAMTA2, CANX, CAP1, CAPNS1, CARNS1, CBLL1, CBLN2, CBLN4, CBX4, CBX6, CCAR2, CCDC12, CCDC124, CCDC136, CCDC184, CCDC30, CCDC34, CCDC59, CCDC88A, CCN3, CCN4,
CCNG2, CCNK, CCSAP, CCSER2, CCT5, CD63, CD81, CDC25B, CDC26, CDC27, CDC37, CDC42BPB, CDC42EP1, CDC42SE1, CDC5L, CDC73, CDCA3, CDH10, CDH20, CDIPT, CDK13, CDK16, CDK2AP1, CDK4, CDK5R1,
CDK9, CDKL5, CELF5, CENPT, CEP126, CEP170B, CERK, CERS2, CFAP97, CFL2, CHAMP1, CHCHD2, CHD3, CHD4, CHERP, CHGA, CHGB, CHN1, CHRM1, CHRM3, CHTOP, CIBAR1, CIMIP2C, CINP, CIPC,
CIRBP, CITED2, CKB, CLCC1, CLCN4, CLCN6, CLDN11, CLDND1, CLIP3, CLIP4, CLSTN1, CLTA, CLTB, CLTC, CLU, CMTM1, CMTM4, CMTM5, CNBP, CNDP2, CNIH1, CNIH2, CNKSR2, CNNM1, CNNM2,
CNOT11, CNOT3, CNTFR, CNTN1, CNTN2, CNTNAP1, CNTNAP2, COA3, COMMD9, COPG2, COPS7B, CORIN, CORO1C, COX4I1, COX5A, COX6A1, COX6B1, COX6C, COX7A2, COX7A2L, COX7B, COX8A, COXFA4, CPE, CPEB2,
CPEB3, CPEB4, CPLX2, CPNE1, CPNE3, CPNE5, CPNE6, CPNE7, CPSF6, CPT1C, CREB1, CREBBP, CREG2, CRELD1, CRIP2, CRIPT, CRKL, CRTC1, CRTC2, CRYAB, CS, CSNK2B, CSRNP2, CSRP1, CST3,
CSTF2T, CTCF, CTR9, CUTA, CX3CR1, CXCL14, CXXC1, CXXC5, CYB5R3, CYBRD1, CYCS, CYFIP2, CYLD, CYP46A1, CYSLTR1, DAB2IP, DACT3, DAGLA, DBI, DBN1, DBNDD2, DBNL, DCAF11, DCAF16, DCAF5,
DCAF8, DCLK1, DCTN2, DCTN3, DCTN4, DCXR, DDA1, DDAH1, DDI2, DDN, DDOST, DDR1, DDX1, DDX17, DDX23, DDX24, DDX25, DDX39B, DDX5, DDX55, DDX6, DEDD2, DEF8, DEFB125, DENND4A,
DENND5A, DENND5B, DGKB, DGKI, DHPS, DIMT1, DIP2B, DIRAS1, DIRAS2, DKK3, DLGAP1, DLST, DMAC1, DMAC2, DMTN, DMXL2, DNAJA1, DNAJA2, DNAJA4, DNAJB4, DNAJB5, DNAJC11, DNAJC16, DNAJC18, DNAJC21,
DNAJC30, DNAJC5, DNAJC6, DNAJC9, DNASE1L1, DNM1, DNM3, DNPH1, DOK7, DPF1, DPF2, DPYSL2, DPYSL3, DROSHA, DSTN, DTNA, DTWD2, DTX3, DUSP11, DUSP9, DVL3, DYNC1H1, DYNC1I2, DYNC1LI2, DYNLL1,
DYNLL2, DYNLRB1, DYNLT2B, EBNA1BP2, ECD, EDC4, EDF1, EEA1, EEF1A1, EEF1A2, EEF1B2, EEF2, EFHD1, EFHD2, EFNB3, EFR3B, EGLN3, EGR3, EHMT2, EIF1, EIF1B, EIF2AK2, EIF2S3, EIF3C, EIF3CL,
EIF3F, EIF3K, EIF3L, EIF3M, EIF4A2, EIF4B, EIF4E, EIF4EBP2, EIF4ENIF1, EIF4G2, EIF4H, ELAPOR2, ELAVL1, ELFN2, ELK4, ELL2, ELMO2, ELMOD1, ELOA, ELOVL1, ELP5, EMC1, EMC10, EMC4, EML6,
ENC1, ENDOG, ENHO, ENO1, ENO2, ENOPH1, ENPP2, ENPP5, ENSA, ENTPD6, EP400, EPB41L3, EPB41L4B, EPC2, EPHA5, EPHB6, EPN1, EPN2, EPS15, EPS15L1, ERAL1, ERG28, ERH, ERP29, EVI2A,
EVI5L, EXOSC10, EXOSC6, EXTL1, FABP3, FABP7, FAHD2A, FAM107A, FAM111B, FAM117B, FAM133A, FAM13C, FAM169A, FAM171A1, FAM171A2, FAM171B, FAM199X, FAM217B, FAM219A, FAM220A, FAM81A, FAR1, FARSA, FAU, FAXDC2,
FBXL16, FBXL2, FBXO11, FBXO2, FBXO31, FBXO9, FBXW5, FDFT1, FECH, FEM1B, FEZF2, FGF12, FGF17, FGFR1OP2, FIGN, FIS1, FKBP1B, FKBP1C, FLOT1, FMN2, FMNL1, FN3K, FNDC4, FNDC5, FOS,
FOXC1, FOXRED2, FRMD8, FRRS1L, FRS3, FSD1, FTH1, FTL, FUS, FXYD7, FYRD1, FYTTD1, FZD9, FZR1, GABARAP, GABARAPL2, GABBR1, GABBR2, GABRA4, GABRA5, GABRA6, GABRB2, GABRB3, GABRG2, GADD45B,
GAN, GAP43, GAPDH, GAPVD1, GARIN1B, GARNL3, GARS1, GAS7, GASK1B, GATA4, GATAD1, GBA1, GBX2, GCSH, GDA, GDAP1, GDI1, GFAP, GGA1, GGA3, GGNBP2, GGT7, GHITM, GID8, GIT2,
GJA1, GJB1, GJB6, GKN1, GLIPR1, GLO1, GLTP, GLUL, GLYR1, GM2A, GNAI3, GNAQ, GNAZ, GNB1, GNB2, GNG2, GNG3, GNG7, GNPTAB, GOLGA2, GOLGA7, GOLIM4, GOLT1A, GORASP1, GPAA1,
GPC1, GPM6A, GPM6B, GPR137, GPR155, GPR158, GPR22, GPR3, GPR37, GPR75, GPRASP2, GPRC5B, GPS2, GPT2, GPX4, GRAMD1B, GRIA2, GRIN2A, GRINA, GRK2, GRTP1, GSN, GSPT1, GSR, GSTA4,
GSTM2, GSTM4, GTF2A1, GTF2I, GTF3A, GTPBP1, GUF1, H1-4, H2AZ1, H3-3B, H3-5, HABP4, HACD3, HADHB, HARS1, HAS3, HBA2, HCN1, HCN2, HDAC5, HDGF, HDHD2, HEATR5B, HECW1, HELZ,
HEPACAM, HERC3, HERPUD2, HEXIM1, HHIP, HID1, HIGD1A, HIGD2A, HINT1, HIPK3, HLA-B, HLA-C, HLA-DRA, HLA-G, HMGB1, HMGN2, HNRNPA1, HNRNPA2B1, HNRNPH2, HNRNPK, HOMER3, HOOK3, HOXA7, HOXD11, HPCA,
HRH3, HSP90AA1, HSP90AB1, HSPA13, HSPA1A, HSPA1B, HSPA2, HSPA4, HSPA5, HSPA8, HSPD1, HTRA1, HTRA2, HYCC2, ICAM5, IDH3A, IDH3G, IDI1, IFI27L2, IFITM2, IFT22, IFT38, IGSF11, IKBIP, IKZF5,
ILF2, INA, ING4, INHBB, INIP, INPP4A, INPP5F, INPP5K, IQSEC3, IRF2BP2, ISCU, ITCH, ITM2B, ITPK1, ITSN1, JADE2, JAM3, JMY, JPH3, JPH4, JTB, JUN, JUND, KANSL1, KAT7,
KATNB1, KBTBD6, KBTBD7, KCNA1, KCNA2, KCNA3, KCNA5, KCNC2, KCNC3, KCND3, KCNIP2, KCNJ10, KCNJ3, KCNJ9, KCNMA1, KCNMB4, KCNQ3, KCNS1, KCNT1, KCTD17, KCTD2, KDELR1, KDM1A, KDM3B, KDSR,
KIAA0513, KIAA1191, KIAA1549L, KIF1A, KIF23, KIF2A, KIF3A, KIF5A, KIF5B, KIF5C, KIFC2, KLC1, KLC3, KLF10, KLF13, KLF3, KLF9, KLHL11, KLHL24, KMT2A, KMT2C, KMT2D, KMT2E, KMT5C, KPNA4,
KPNA5, KRABD3, KRTAP2-2, KRTCAP2, KXD1, LAGE3, LAMP5, LAMTOR1, LANCL1, LANCL2, LARP4B, LDHA, LGALS1, LGALS8, LGALSL, LGI3, LGMN, LIFR, LIG4, LILRB5, LIMD2, LIMK1, LIN28A, LIN7B, LIN7C,
LIN9, LINGO1, LLGL1, LMAN2, LMBRD2, LMF1, LMTK2, LNPK, LOC107987479, LOC112694756, LPIN1, LPIN2, LRATD1, LRP3, LRRC4, LRRC47, LRRC4B, LRRTM3, LRRTM4, LTBP3, LY6E, LY6H, LZTS3, M6PR, MADD,
MAF, MAF1, MAGED1, MAGED4B, MAN2A2, MANBAL, MANSC1, MAP1B, MAP1LC3A, MAP1LC3B, MAP3K10, MAP3K13, MAP3K7, MAP3K9, MAP4K2, MAP4K5, MAP6, MAP7D1, MAP7D2, MAPK14, MAPK4, MAPK9, MAPKAPK5, MAPT, MARCHF2,
MARK1, MAST3, MAZ, MCAT, MCEMP1, MDH2, MDM2, MED12, MED21, MED28, MED31, MED6, MEF2A, MEF2C, MEF2D, MEGF8, MEIS3, METTL23, MFSD6, MGAT5B, MGLL, MGRN1, MICAL3, MLC1, MLF2,
MLIP, MLLT1, MLLT11, MLLT6, MOAP1, MOBP, MOCS2, MORF4L1, MORF4L2, MPHOSPH8, MPRIP, MRFAP1, MRPL10, MRPL13, MRPL17, MRPL19, MRPL32, MRPL34, MRPL4, MRPL41, MRPL46, MRPL51, MRPS14, MRPS21, MRPS24,
MRPS30, MSANTD4, MSL3, MT1A, MT2A, MT3, MTA1, MTA2, MTA3, MTCH1, MTCL3, MTFR1L, MTMR10, MTMR12, MTMR2, MTMR4, MTPN, MTRR, MTURN, MTX1, MXI1, MXRA7, MYBBP1A, MYL12A, MYL12B,
MYL6, MYL6B, MYO18B, MYO5A, MYOZ1, MYPOP, MZT2A, MZT2B, NAA38, NABP2, NACA, NAP1L1, NAP1L3, NAP1L5, NAPB, NAPG, NARS1, NAT16, NAV1, NAXE, NBPF3, NCAM2, NCOA4, NCOA6, NCOR1,
NCS1, NDFIP1, NDFIP2, NDRG1, NDRG2, NDRG3, NDRG4, NDUFA1, NDUFA12, NDUFA3, NDUFA6, NDUFAB1, NDUFB11, NDUFB4, NDUFB8, NDUFB9, NDUFC1, NDUFC2, NDUFS2, NDUFS5, NDUFV1, NECAB2, NECAP2, NEDD4L, NEDD8,
NEFM, NEK4, NELFCD, NELFE, NELL2, NEMF, NENF, NEO1, NETO1, NETO2, NEUROD6, NF1, NFAM1, NFAT5, NFE2L1, NFIX, NGEF, NGRN, NHERF2, NICN1, NIPA1, NISCH, NKAPD1, NKIRAS1, NKX2-2,
NKX6-2, NLGN2, NLGN3, NLK, NMBR, NME1, NME2, NMNAT2, NMT1, NNAT, NNT, NOMO1, NONO, NOP53, NOVA2, NOXO1, NPC1, NPIPA2, NPM1, NPM2, NPPC, NPTN, NR1D1, NR1H2, NR4A1,
NRBP1, NRG4, NRGN, NRIP1, NRIP3, NRN1, NRSN1, NSD3, NSF, NSG1, NSG2, NSMCE3, NTRK2, NUAK1, NUCKS1, NUDC, NUDCD3, NUDT11, NUDT18, NUDT21, NUFIP2, NUMA1, NUP210L, NUP214, NXPH1,
NYAP1, OAT, OAZ1, OCIAD1, OFD1, OGDH, OGFOD1, OGFRL1, OLA1, OLFM1, OLFM2, OLFM3, OLIG1, OLIG2, OMG, OR1K1, OR56B4, OSBPL1A, OSBPL2, OTUD3, OTUD5, OVOL3, P2RX7, P4HTM, PABPC1,
PABPC1L2A, PABPN1, PAF1, PAFAH1B1, PAFAH1B2, PAGE3, PAGR1, PAIP1, PAIP2, PANK3, PANX2, PAPSS1, PAQR6, PAQR8, PARK7, PARP6, PATL1, PCBD1, PCBP1, PCCB, PCDH1, PCDH17, PCDH8, PCDH9, PCDHB10,
PCDHB11, PCDHB13, PCDHB14, PCDHB3, PCDHB4, PCDHB6, PCDHB7, PCGF2, PCIF1, PCLO, PCMT1, PCNP, PCNX1, PCP4, PCSK1N, PCYOX1, PDE1B, PDE4A, PDE7A, PDHA1, PDHX, PDK2, PDS5B, PDZD11, PEA15,
PEAK1, PEBP1, PEG3, PELI3, PEX10, PEX11B, PEX19, PEX5L, PFDN1, PFKFB2, PFKM, PFKP, PFN2, PGAM4, PGK1, PGRMC1, PHACTR3, PHB2, PHC1, PHC3, PHF12, PHF2, PHF21A, PHF23, PHGDH,
PHLDA1, PHLDA2, PI4KA, PIAS2, PIAS4, PIDD1, PIGS, PIGX, PIK3C3, PIK3R2, PINK1, PIP4K2A, PIP4P1, PIP4P2, PITPNM3, PJA2, PJVK, PKD1, PKM, PKN1, PLAAT3, PLBD2, PLCG1, PLEKHA1, PLEKHA6,
PLEKHB1, PLEKHH1, PLLP, PLP1, PLPP3, PLPP6, PLRG1, PLXNA1, PLXNA2, PLXNB1, PLXNB3, PMP2, PNMA1, PNMA2, PNMA8B, PNN, PNRC2, PODXL, PODXL2, POFUT4, POGZ, POLR2C, POLR2E, POLR2I, POLR3A,
POLR3H, POLRMT, POMGNT1, POMZP3, POP7, POTEI, POU3F4, PPA1, PPDPF, PPFIA3, PPFIA4, PPIA, PPIP5K1, PPP1CA, PPP1R10, PPP1R12A, PPP1R12B, PPP1R12C, PPP1R15A, PPP1R15B, PPP1R2, PPP2CA, PPP2CB, PPP2R1A, PPP2R5C,
PPP3CB, PPP5C, PPT1, PQBP1, PRDM8, PRDX1, PRDX2, PRELID3B, PREPL, PRG2, PRICKLE4, PRKAA2, PRKAB1, PRKACB, PRKAR1A, PRKCB, PRKCE, PRKCG, PRKCZ, PRKDC, PRMT2, PRR18, PRR30, PRR36, PRRT2,
PRUNE1, PSAT1, PSD2, PSG11, PSMB3, PSMB4, PSMB7, PSME3, PSME3IP1, PSPC1, PTEN, PTGDS, PTGIR, PTK2B, PTMA, PTMS, PTN, PTP4A2, PTPN23, PTPN4, PTPN5, PTPRS, PURB, PWP1, PXK,
PYGB, QDPR, QKI, QSER1, RAB11FIP2, RAB18, RAB21, RAB26, RAB39B, RAB3A, RAB3IP, RAB40B, RAB40C, RAB43, RAB5B, RAB6A, RAB6B, RABEP1, RABL2A, RACK1, RAD50, RALGAPA1, RALY, RAN, RANBP1,
RANBP2, RANBP3L, RAP1GAP2, RAPGEF5, RAPGEFL1, RAPH1, RASD1, RASGRF1, RASGRF2, RASGRP1, RASL10B, RASSF2, RBBP4, RBBP5, RBBP6, RBFOX2, RBM27, RBM28, RBM4B, RBMX, RC3H1, REC114, REEP5, RELA, RELCH,
REPS2, REXO1, RFPL2, RFPL3, RFTN2, RGCC, RGPD8, RGS4, RHOA, RHOB, RHOBTB2, RHOG, RHOT2, RHOU, RIC8A, RIMS3, RING1, RIPK2, RITA1, RLIM, RNASE1, RNASEH2C, RND2, RNF11, RNF123,
RNF13, RNF14, RNF157, RNF20, RNF214, RNF220, RNF25, RNF38, RNF41, RNFT2, RNPS1, ROCK2, RORB, RPL10A, RPL11, RPL12, RPL13A, RPL18A, RPL19, RPL23, RPL23A, RPL26, RPL27, RPL27A, RPL28,
RPL29, RPL30, RPL31, RPL32, RPL34, RPL35, RPL35A, RPL36, RPL36A, RPL37, RPL37A, RPL38, RPL39, RPL4, RPL5, RPL6, RPL7, RPL8, RPL9, RPLP0, RPLP1, RPLP2, RPN1, RPP21, RPRD1A,
RPS11, RPS12, RPS13, RPS14, RPS15, RPS15A, RPS16, RPS18, RPS2, RPS21, RPS23, RPS24, RPS25, RPS26, RPS27, RPS27A, RPS28, RPS3A, RPS4X, RPS5, RPS6, RPS7, RPS8, RPS9, RPSA,
RRAGA, RRN3, RSF1, RTCA, RTF2, RTKN, RTL8C, RTN1, RTN2, RTN3, RTN4, RUFY1, RUNDC1, RUNDC3A, RUNX1T1, RUVBL2, RYR2, S100A13, S100A6, S100A9, S100B, S1PR1, SALL1, SALL2, SAMD1,
SAMD4B, SAMD8, SAP130, SAP30BP, SARAF, SARS1, SAT2, SATB1, SATB2, SCAF8, SCAND3, SCARB2, SCCPDH, SCD, SCD5, SCN1A, SCN1B, SCN2B, SCN4B, SCN8A, SCOC, SCRG1, SCRN1, SCYL1, SDAD1,
SDE2, SDHA, SDHAF2, SEC11C, SEC23A, SEC23B, SEC24B, SEC62, SEH1L, SELENOW, SELPLG, SEMA6B, SEMA7A, SEPTIN2, SEPTIN3, SEPTIN4, SEPTIN7, SERF2, SERINC1, SERINC3, SERPINE2, SERPINI1, SESN3, SET, SETD1A,
SEZ6L, SF3A2, SF3B4, SFTPA2, SFXN1, SGCB, SGK1, SGTA, SGTB, SH2B1, SH2B3, SH3BGRL2, SH3GL2, SH3GLB2, SHANK1, SHC3, SHTN1, SIDT2, SIK2, SIKE1, SIN3B, SIRT2, SKI, SKP1, SLAIN2,
SLAMF7, SLC12A2, SLC12A5, SLC17A7, SLC1A3, SLC20A2, SLC22A17, SLC23A1, SLC25A18, SLC25A27, SLC25A3, SLC25A46, SLC25A5, SLC25A6, SLC27A4, SLC29A1, SLC29A4, SLC30A3, SLC35A4, SLC35A5, SLC35B2, SLC35E1, SLC35E3, SLC36A1, SLC3A1,
SLC41A3, SLC44A2, SLC4A10, SLC4A3, SLC4A8, SLC5A11, SLC60A1, SLC6A1, SLC6A17, SLC6A8, SLC71A1, SLC7A11, SLITRK2, SLK, SLPI, SMARCA1, SMARCA4, SMARCB1, SMARCC1, SMARCD3, SMG7, SMPD1, SNAP25, SNAP91, SNAPC2,
SNAPC3, SNCA, SNCG, SNIP1, SNU13, SNURF, SNX12, SNX15, SNX3, SNX32, SOCS2, SOD1, SORBS2, SORL1, SORT1, SOWAHA, SOX2, SOX4, SOX9, SPARCL1, SPAST, SPATA2, SPATA9, SPCS1, SPDYE1,
SPDYE3, SPECC1, SPECC1L, SPHK2, SPIRE1, SPOCK1, SPOCK3, SPRYD7, SPSB3, SPTAN1, SPTBN1, SPTBN2, SPTLC1, SRCIN1, SREBF1, SRF, SRGAP2, SRP14, SRP9, SRRM4, SRSF5, SSBP3, SSBP4, SSNA1, SSTR2,
SSTR4, ST18, ST6GALNAC6, ST8SIA3, ST8SIA5, STAG3, STAM, STARD3, STARD7, STAT2, STAU2, STEAP2, STK25, STMN2, STMN3, STMN4, STOML2, STRBP, STRIP1, STRN, STRN4, STS, STT3A, STUB1, STX16,
STX1B, STXBP1, STXBP5, STXBP5L, SUGP1, SULT4A1, SUOX, SUPT4H1, SURF4, SUSD4, SV2A, SV2B, SVOP, SYMPK, SYNC, SYNCRIP, SYNDIG1, SYNGR2, SYNGR3, SYNPR, SYS1, SYT1, SYT3, SYT4, SYT5,
SYT7, TAC4, TADA1, TAF10, TAF9B, TAGLN3, TAOK2, TAOK3, TARDBP, TBC1D10B, TBC1D13, TBC1D24, TBC1D7, TBC1D9B, TBCB, TBCEL, TBR1, TCAF1, TCEA2, TCEAL2, TCEAL4, TCEAL6, TCERG1, TCP11L1, TCTA,
TDP2, TEF, TENT4B, TERF2IP, TESK1, TEX35, TF, TFG, THRA, THRSP, THY1, THYN1, TIMM10B, TIMM44, TIMP4, TJAP1, TLCD3B, TLE5, TM6SF1, TM7SF2, TMA7, TMBIM1, TMBIM6, TMCO1, TMED4,
TMED8, TMEM106B, TMEM121B, TMEM127, TMEM130, TMEM132A, TMEM145, TMEM14C, TMEM151A, TMEM178A, TMEM181, TMEM242, TMEM245, TMEM259, TMEM268, TMEM38A, TMEM59, TMEM59L, TMEM9, TMOD1, TMOD2, TMSB10, TMSB4X, TMX1, TNFAIP1,
TNFSF4, TNIP1, TNR, TNRC6B, TNRC6C, TOM1L2, TOMM20, TOMM40, TOMM7, TOR1A, TOR1AIP1, TOX4, TP53BP1, TP53INP2, TPGS2, TPI1, TPRG1L, TPT1, TRAPPC1, TRAPPC10, TRAPPC6B, TRIM2, TRIM23, TRIM37, TRIM41,
TRIM44, TRIR, TRMT112, TRRAP, TRUB2, TSC22D1, TSC22D2, TSPAN13, TSPAN3, TSPAN7, TSPYL1, TSR2, TTBK2, TTC3, TTC9, TTC9B, TTC9C, TTL, TTLL1, TTYH1, TTYH2, TTYH3, TUBA1A, TUBA4A, TUBA8,
TUBB4A, TUBG2, TUBGCP4, TULP4, TUSC1, TXLNG, U2AF1L4, U2SURP, UBA1, UBA3, UBA52, UBALD1, UBALD2, UBB, UBC, UBE2J1, UBE2K, UBE2R2, UBL3, UBL5, UBN2, UBP1, UBQLN4, UBR4, UBXN7,
UCHL1, UCHL5, UGP2, ULK1, UNC5A, UNC79, UPF1, UQCR10, UQCRC1, UQCRFS1, UQCRH, UQCRQ, URI1, USF2, USF3, USP11, USP19, USP32, USP46, USP54, USP6, VAMP2, VAPA, VAT1, VEZF1,
VIM, VKORC1L1, VPS13C, VPS13D, VPS29, VPS35, VPS52, VPS53, VSNL1, VSTM2A, VSTM2L, VTA1, VXN, WASF3, WASL, WBP1, WDFY3, WDR74, WDR82, WDR83OS, WDTC1, WNT3A, WSB2, XAGE3, XRCC6,
XTBD1, YAE1, YBX1, YIF1B, YIPF3, YIPF5, YKT6, YWHAB, YWHAE, YWHAG, YWHAH, YWHAQ, YWHAZ, ZBTB14, ZBTB37, ZBTB47, ZC3H13, ZC3H14, ZC3H18, ZDHHC16, ZDHHC21, ZDHHC22, ZEB2, ZER1, ZFAND2A,
ZFAND5, ZFP36L1, ZFP91, ZFPL1, ZFYVE21, ZIC3, ZKSCAN1, ZMYM4, ZMYM5, ZMYND11, ZNF106, ZNF195, ZNF28, ZNF358, ZNF365, ZNF394, ZNF417, ZNF460, ZNF503, ZNF512, ZNF580, ZNF622, ZNF770, ZNF771, ZNF786,
ZNF90, ZNF91, ZNRD2, ZPR1, ZRSR2, ZYG11B
